glycine transport
Sus scrofa, Gene Ontology annotations

The directed movement of glycine, aminoethanoic acid, into, out of or within a cell, or between cells, by means of some agent such as a transporter or pore.

Identifier: GO:0015816
Parent terms: is a neutral amino acid transport; is a carboxylic acid transport; is a nitrogen compound transport
Child terms with annotated genes: glycine import across plasma membrane (4); glycine import into mitochondrion (1)
Aspect: biological process
Evidence codes: IBA biological aspect of ancestor; IEA electronic annotation

Genes annotated directly (4):
- SLC7A10 (solute carrier family 7 member 10): involved in, IEA
- SLC7A8 (solute carrier family 7 member 8): involved in, IEA
- SLC6A20 (solute carrier family 6 member 20): involved in, IEA
- SLC38A5 (solute carrier family 38 member 5): involved in, IBA; IEA

Genes annotated directly: involved in, IBA (5):
SLC36A3, SLC6A17, SLC36A1, SLC36A2, SLC32A1

Further genes annotated to more specific terms (4):
SLC6A5, SLC6A7, SLC6A14, SLC25A38
